Organism: Candida tropicalis MYA-3404
Source: Gene Ontology annotations
Aspect: biological process
Evidence codes: IEA electronic annotation

Genes annotated directly (2):
- BRE1 (E3 ubiquitin-protein ligase): acts upstream of or within, IEA
- RAD6 (E2 ubiquitin-conjugating protein): acts upstream of or within, IEA

GO term: protein monoubiquitination
Addition of a single ubiquitin group to a protein.
Identifier: GO:0006513
Synonyms: protein monoubiquitinylation; protein monoubiquitylation
Parent terms: is a protein ubiquitination
